Organism: Homo sapiens
Source: miEAA, Published Age gender mature

microRNAs (315):
hsa-let-7a-3p, hsa-let-7b-3p, hsa-let-7d-3p, hsa-let-7d-5p, hsa-let-7f-2-3p, hsa-let-7g-3p, hsa-let-7i-3p, hsa-let-7i-5p, hsa-miR-101-3p, hsa-miR-103a-3p, hsa-miR-103b, hsa-miR-105-3p, hsa-miR-106a-5p, hsa-miR-106b-5p, hsa-miR-107, hsa-miR-1178-3p, hsa-miR-1180-3p, hsa-miR-1184, hsa-miR-1197, hsa-miR-1207-5p, hsa-miR-1225-5p, hsa-miR-1228-5p, hsa-miR-1233-3p, hsa-miR-1234-3p, hsa-miR-124-3p,
hsa-miR-1244, hsa-miR-1246, hsa-miR-1247-5p, hsa-miR-1248, hsa-miR-1252-5p, hsa-miR-1255a, hsa-miR-1257, hsa-miR-1258, hsa-miR-125a-3p, hsa-miR-125b-5p, hsa-miR-126-3p, hsa-miR-126-5p, hsa-miR-1260a, hsa-miR-1261, hsa-miR-1262, hsa-miR-1264, hsa-miR-1268a, hsa-miR-1279, hsa-miR-128-3p, hsa-miR-1281, hsa-miR-1283, hsa-miR-1284, hsa-miR-1285-3p, hsa-miR-1286, hsa-miR-1289,
hsa-miR-1290, hsa-miR-1302, hsa-miR-1303, hsa-miR-130a-3p, hsa-miR-130b-5p, hsa-miR-132-5p, hsa-miR-1321, hsa-miR-133b, hsa-miR-135a-3p, hsa-miR-135a-5p, hsa-miR-135b-5p, hsa-miR-136-5p, hsa-miR-138-2-3p, hsa-miR-139-5p, hsa-miR-143-3p, hsa-miR-143-5p, hsa-miR-144-3p, hsa-miR-144-5p, hsa-miR-145-5p, hsa-miR-1468-5p, hsa-miR-146b-5p, hsa-miR-147b-3p, hsa-miR-148a-3p, hsa-miR-148b-3p, hsa-miR-149-3p,
hsa-miR-151a-3p, hsa-miR-154-5p, hsa-miR-15a-5p, hsa-miR-15b-5p, hsa-miR-16-5p, hsa-miR-17-3p, hsa-miR-17-5p, hsa-miR-181d-5p, hsa-miR-1825, hsa-miR-185-3p, hsa-miR-186-5p, hsa-miR-187-3p, hsa-miR-18a-3p, hsa-miR-18a-5p, hsa-miR-18b-5p, hsa-miR-1908-5p, hsa-miR-1909-5p, hsa-miR-190a-5p, hsa-miR-1911-5p, hsa-miR-1912-3p, hsa-miR-1915-3p, hsa-miR-1915-5p, hsa-miR-192-5p, hsa-miR-194-5p, hsa-miR-196a-3p,
hsa-miR-196b-5p, hsa-miR-197-3p, hsa-miR-199a-3p, hsa-miR-199b-3p, hsa-miR-199b-5p, hsa-miR-19b-2-5p, hsa-miR-202-5p, hsa-miR-204-5p, hsa-miR-206, hsa-miR-20a-3p, hsa-miR-20a-5p, hsa-miR-20b-5p, hsa-miR-21-5p, hsa-miR-210-3p, hsa-miR-211-5p, hsa-miR-215-5p, hsa-miR-216a-5p, hsa-miR-218-1-3p, hsa-miR-219a-2-3p, hsa-miR-221-3p, hsa-miR-221-5p, hsa-miR-222-3p, hsa-miR-223-3p, hsa-miR-224-5p, hsa-miR-23a-5p,
hsa-miR-23b-3p, hsa-miR-24-1-5p, hsa-miR-24-2-5p, hsa-miR-24-3p, hsa-miR-25-5p, hsa-miR-26a-2-3p, hsa-miR-26a-5p, hsa-miR-26b-3p, hsa-miR-26b-5p, hsa-miR-27a-3p, hsa-miR-27b-3p, hsa-miR-296-5p, hsa-miR-299-3p, hsa-miR-299-5p, hsa-miR-29a-3p, hsa-miR-29a-5p, hsa-miR-29b-1-5p, hsa-miR-29b-3p, hsa-miR-29c-5p, hsa-miR-301a-3p, hsa-miR-301b-3p, hsa-miR-302a-3p, hsa-miR-302c-3p, hsa-miR-302c-5p, hsa-miR-302d-3p,
hsa-miR-302e, hsa-miR-302f, hsa-miR-30a-5p, hsa-miR-30c-5p, hsa-miR-30d-5p, hsa-miR-31-3p, hsa-miR-32-5p, hsa-miR-320b, hsa-miR-320c, hsa-miR-320d, hsa-miR-324-3p, hsa-miR-328-3p, hsa-miR-329-3p, hsa-miR-330-5p, hsa-miR-331-3p, hsa-miR-331-5p, hsa-miR-337-3p, hsa-miR-338-3p, hsa-miR-339-5p, hsa-miR-33a-5p, hsa-miR-340-3p, hsa-miR-342-3p, hsa-miR-34a-5p, hsa-miR-361-3p, hsa-miR-363-3p,
hsa-miR-363-5p, hsa-miR-369-5p, hsa-miR-372-3p, hsa-miR-373-3p, hsa-miR-373-5p, hsa-miR-374a-5p, hsa-miR-374b-3p, hsa-miR-374b-5p, hsa-miR-376a-5p, hsa-miR-377-3p, hsa-miR-377-5p, hsa-miR-378a-5p, hsa-miR-379-3p, hsa-miR-379-5p, hsa-miR-380-3p, hsa-miR-380-5p, hsa-miR-381-3p, hsa-miR-423-5p, hsa-miR-425-5p, hsa-miR-431-3p, hsa-miR-432-5p, hsa-miR-449a, hsa-miR-449b-5p, hsa-miR-450a-5p, hsa-miR-452-3p,
hsa-miR-454-3p, hsa-miR-483-5p, hsa-miR-484, hsa-miR-488-3p, hsa-miR-489-3p, hsa-miR-491-5p, hsa-miR-493-3p, hsa-miR-497-3p, hsa-miR-499a-5p, hsa-miR-502-5p, hsa-miR-504-5p, hsa-miR-507, hsa-miR-508-3p, hsa-miR-509-3-5p, hsa-miR-509-3p, hsa-miR-513a-5p, hsa-miR-513b-5p, hsa-miR-513c-5p, hsa-miR-515-5p, hsa-miR-517-5p, hsa-miR-517a-3p, hsa-miR-517c-3p, hsa-miR-518a-5p, hsa-miR-518b, hsa-miR-518c-5p,
hsa-miR-518e-5p, hsa-miR-518f-3p, hsa-miR-519a-3p, hsa-miR-519b-3p, hsa-miR-519e-3p, hsa-miR-520a-3p, hsa-miR-520c-3p, hsa-miR-520d-5p, hsa-miR-520e-3p, hsa-miR-520f-3p, hsa-miR-522-3p, hsa-miR-523-5p, hsa-miR-525-5p, hsa-miR-526b-3p, hsa-miR-532-3p, hsa-miR-532-5p, hsa-miR-539-5p, hsa-miR-541-5p, hsa-miR-542-5p, hsa-miR-545-3p, hsa-miR-548a-5p, hsa-miR-548b-5p, hsa-miR-548c-5p, hsa-miR-548h-5p, hsa-miR-548i,
hsa-miR-548j-5p, hsa-miR-548l, hsa-miR-548m, hsa-miR-551a, hsa-miR-552-3p, hsa-miR-553, hsa-miR-556-3p, hsa-miR-556-5p, hsa-miR-558, hsa-miR-562, hsa-miR-568, hsa-miR-569, hsa-miR-574-3p, hsa-miR-576-3p, hsa-miR-576-5p, hsa-miR-580-3p, hsa-miR-582-5p, hsa-miR-588, hsa-miR-590-5p, hsa-miR-591, hsa-miR-593-3p, hsa-miR-601, hsa-miR-603, hsa-miR-605-5p, hsa-miR-606,
hsa-miR-609, hsa-miR-615-3p, hsa-miR-616-3p, hsa-miR-617, hsa-miR-618, hsa-miR-621, hsa-miR-624-5p, hsa-miR-625-3p, hsa-miR-628-3p, hsa-miR-632, hsa-miR-633, hsa-miR-638, hsa-miR-640, hsa-miR-648, hsa-miR-652-3p, hsa-miR-659-3p, hsa-miR-660-5p, hsa-miR-664a-3p, hsa-miR-744-5p, hsa-miR-760, hsa-miR-766-3p, hsa-miR-769-3p, hsa-miR-770-5p, hsa-miR-875-5p, hsa-miR-876-3p,
hsa-miR-885-5p, hsa-miR-890, hsa-miR-892a, hsa-miR-920, hsa-miR-922, hsa-miR-92a-2-5p, hsa-miR-92b-3p, hsa-miR-92b-5p, hsa-miR-93-3p, hsa-miR-93-5p, hsa-miR-934, hsa-miR-939-5p, hsa-miR-95-3p, hsa-miR-96-3p, hsa-miR-96-5p

microRNA set: age dependent
